Organism: Danio rerio
Source: Gene Ontology annotations
Aspect: molecular function
Evidence codes: IBA biological aspect of ancestor; IEA electronic annotation

Genes annotated directly (1):
- becn1 (beclin 1, autophagy related): enables, IBA

Genes annotated directly: enables, IEA (7):
- hcst (hematopoietic cell signal transducer)
- igf1ra (insulin like growth factor 1a receptor)
- igf1rb (insulin like growth factor 1b receptor)
- insra (insulin receptor a)
- irs1 (insulin receptor substrate 1)
- si:ch211-284e13.4 (si:ch211-284e13.4)
- si:ch73-335l21.1 (si:ch73-335l21.1)

GO term: phosphatidylinositol 3-kinase binding
Binding to a phosphatidylinositol 3-kinase, any enzyme that catalyzes the addition of a phosphate group to an inositol lipid at the 3' position of the inositol ring.
Identifier: GO:0043548
Synonyms: phosphoinositide 3-kinase binding; PI3K binding
Parent terms: is a protein binding
